# familial partial lipodystrophy type 5

Organism: Homo sapiens
Source: Alliance of Genome Resources disease annotations
Evidence codes: IAGP association of genotype and phenotype

A familial partial lipodystrophy characterized by autosomal recessive inheritance that has material basis in mutation in the CIDEC gene on chromosome 3p25.

Associated genes (1):
- CIDEC (cell death inducing DFFA like effector c): implicated, IAGP

Identifier: DOID:0070203
Synonyms: CIDEC-RELATED CONDITION; CIDEC-RELATED FAMILIAL PARTIAL LIPODYSTROPHY; CIDEC-related FPLD; familial partial lipodystrophy associated with CIDEC mutations; FPLD5; LIPODYSTROPHY, FAMILIAL PARTIAL, TYPE 5
Parent terms: is a familial partial lipodystrophy; is a autosomal recessive disease
